Term: urinary bladder smooth muscle
Species: Homo sapiens
Database: TISSUES (Jensen lab), knowledge channel; confidence from 1 to 5
Identifier: BTO:0001849
Parent terms: is a smooth muscle; part of urinary bladder
Aspect: BrendaTissueOBO

Genes annotated directly (1):
- P2RX1 (purinergic receptor P2X 1): confidence 4, UniProtKB-RC
